Organism: Arabidopsis thaliana
Source: Plant Cistrome DAP-seq (O'Malley et al. 2016) (part 2 of 2)
Assay: DAP-seq on PCR-amplified, unmethylated leaf genomic DNA
Peaks: 14722
Target rule: peak summit from 1,000 bp upstream to 200 bp downstream of the gene start

Genes with a peak near their start, continued:
AT3G51340, APX6, AT5G52850, AT5G10830, APR2, SEP2, EXO70H3, AT1G68180, PAL1, CPK30, AT3G04980, ATAB2, AT4G38820, AT3G53080, GLR2.2, AT1G07820, SWEET7, AT1G77780, AT3G28510, AT5G27930, AT3G45480, AT2G19420, AT2G02835, AT5G22150, AGP40,
ABCC13, AT4G03450, AT2G04420, AT3G46730, AT1G58310, AT5G58990, AT2G32910, AT5G44080, EDA7, AT1G15120, AT2G29250, COR413IM1, AT3G29240, PUM18, LOV1, AT5G20580, AT5G44375, CB5-E, UGT73B5, AT3G61825, AT4G39195, WOX5, GRH1, AT5G45120, AT4G00893,
SCP2, SPX1, AT5G28060, MEE50, AT5G16960, AGL103, AT5G65540, AT59, AT5G54370, AT3G55520, ABCA4, AT3G31910, AT3G24518, AT3G50850, AT1G06148, AT5G17950, AT3G48275, SETH1, PHYLLO, AT2G40780, AT5G20885, RLK, RPN8A, AT1G67540, AT3G15290,
OEP16-1, AT4G32440, AT1G19650, AT4G26410, AT3G57020, AT3G53650, SQP1, AT2G24140, AT3G62640, AT1G34500, AT4G34140, RBR1, AT4G19220, AT3G19400, TEX1, AT5G46970, AT4G37920, LSU1, NCBP, PIP5K6, AT3G27400, LCR54, AT3G06310, FSD1, AT1G09920,
AT3G20170, AT5G03350, MYB3R-3, WIP2, MIR166e, AT3G61980, AT5G35732, IPT2, AT1G03030, NAT12, AT1G01940, AT1G06860, AT1G03540, AT2G14160, CPL3, BEN1, SUVH7, AT5G40660, WAV2, AT1G11480, AT1G59790, UGT72E1, SKIP5, AT3G62400, FAD2,
AT5G55135, AT4G09440, SSI2, HCEF1, sks9, RAP2.6, NPR4, TET3, AT4G02450, AT4G01860, AT1G27050, EXLA3, UMAMIT10, AT1G79075, GSTF8, AT5G02870, AT3G10526, SCPL34, AT3G46960, AT2G46910, AT1G01400, PMDH2, PERK14, PGR5-LIKE A, AT5G47440,
GH3.3, TEL2, AT1G09510, AT1G27060, DMS11, AT4G23882, SCY2, AT3G49770, AT1G05040, AT4G15840, AT4G13490, AT3G54190, AT4G09040, AT4G19925, BOR4, APT2, AT4G34320, LBD2, BRXL1, AT5G58100, ATS1, GSTU24, AT3G25290, VAT1, AT3G48390,
AT3G53390, AT2G44600, CNX1, AT3G23160, AT3G62988, AT1G36745, DJ1A, PRS, DER2.1, AT3G13230, AT1G27090, Plsp2A, HTB9, AT3G21590, AT5G10070, CBR, AT5G41960, RHD1, FHY1, AT5G49138, AT2G36770, RIBA2, AT3G07910, PEP7, SD3,
AT1G78280, AT5G18650, AT1G77220, CARB, AT2G46495, AT5G53820, UNE5, DEG8, AT4G39690, AT2G29260, AT1G68930, OFP16, AAE5, AT1G23440, GolS5, AT4G01030, AT4G34690, AT5G23280, AT3G13510, AT1G72230, AT3G20555, AT1G15590, AT3G11530, ALDH2C4, AT1G77405,
AT5G43870, AT2G21030, AT1G18871, AT2G28200, AT4G21310, AT3G02420, AT3G54510, sks17, AT4G16930, ATHAL3B, GolS10, MFDX2, AT3G42160, AT2G31670, AT5G08560, AT5G11930, RBOHB, AT4G01328, AT1G68862, AT5G02050, AT5G59960, AT2G40350, AT3G19080, AT3G30160, LBD31,
AT4G39240, AT5G50230, AT1G20460, MYB30, AT3G25727, GDPD2, AT4G26288, AT5G62420, AT2G05530, AT3G55710, GAMT2, TPR3, STP12, CPK17, AT5G17670, INO80, AT5G09570, AT2G41312, AT3G22090, BOA, AT1G22810, SYP73, SPHK1, HSL1, AT3G50685,
GIP1, AT1G79100, GSTL2, AT5G57010, AT3G23080, AT4G32375, AT4G33280, ISU1, AT3G29310, AT3G11100, AT4G11845, PSAE-2, AT3G60490, AT5G64640, AT2G25740, IBR10, MIPS3, NPQ7, AT4G33905, AT5G18430, AT4G15120, PCME, AT2G36240, GUN4, AT2G43540,
AUG5, AT5G11980, AT1G70949, FLA9, AT5G23890, AT4G34180, FNR2, SCRL23, NUFIP, DRT112, HD2B, AT1G15260, AT3G55680, AT5G63085, AT5G56020, AT3G11300, CKX7, AT5G42690, AT5G41860, AT4G33467, AT2G39130, UBC31, AT1G67250, AT5G27950, AT1G62181,
VIT1, AT1G67760, AT2G43260, AT1G44674, AT1G21050, AT4G38401, AT3G15740, AT1G80910, AT2G39865, AT1G13910, AT5G35690, AT5G54760, FRD3, AT2G39920, AT4G36052, AT4G31510, AT2G22955, AT1G53660, AT2G41451, PIN5, AT3G54100, ETP1, AT5G66340, AT5G14990, GOX3,
NP3, GC5, AT4G29400, AT4G11350, CYP722A1, AT1G15650, AT1G26090, AT5G61710, AT2G19400, AT5G52960, AT2G42365, RTM2, AT5G02570, AT3G22770, AT1G04350, AT1G29060, AT3G20980, AT3G29110, AT5G49860, MYB114, MAPKKK7, AT4G01140, PSAE-1, MYA1, PHB,
AT5G67120, AT1G03920, AT3G15550, AT5G05230, ATTPPA, SPP, AT5G04460, AT5G06180, AT3G15220, AT1G68500, AT5G65260, AT5G09820, AT5G40320, AT1G21326, UMAMIT27, AT1G05805, AT3G07860, AT3G48237, EDA9, AT3G17830, ProT3, IAA9, AMT2, MIR419, THFS,
PMI2, AT4G28420, AT2G19210, WRKY46, PUMP1, AT2G18360, VAMP725, AT5G59770, AT1G17570, SPDS3, AT4G13780, AT4G33490, AT4G28790, AT5G18760, PR1, OPS, GPX5, RLP57, PP2-A8, AT1G79740, AT1G26270, AT4G35670, EMB2799, AT4G30845, AT5G03310,
GLN1;5, AT1G51405, AT5G06970, AT2G39400, AT5G42050, AT4G22870, AT4G33040, AT3G50845, AT3G06665, AT5G20670, WR3, AT1G20890, AT3G11830, BZIP27, COR314-TM2, AT3G57890, ERF12, AT2G39170, UGT73B1, CYP716A1, AT5G04680, AT3G60750, EMB2769, MIOX2, SD1-29,
HHP3, AT2G16365, FZR3, AT1G09460, AT1G05120, AT3G63020, AT3G24830, HYR1, AT3G12290, AT5G27470, AT3G17530, AT5G55670, UMAMIT36, U3D, AT4G03610, NAC047, AT1G09800, AT1G08210, RPS1, AT1G74640, AT2G46550, AT3G26470, AT1G14205, AT2G37000, AT2G43340,
AT1G63860, AT1G22060, ATSDI1, AT2G13125, AT5G14730, AT1G67855, TTL, AT2G37780, MIR848, AT5G47290, PRR5, AT5G24810, LHCB2.3, NHD1, AT1G02810, AT5G61560, AT5G52080, FRL2, AT5G17650, AT3G46240, BSK11, AT3G62960, AT2G14290, AT1G61260, PCFS4,
AT1G49850, AT3G25190, PGAZAT, ASPGB1, PP2CA, RPB5E, AT4G35710, AT2G47670, AT2G09990, AT3G07273, ABO3, FOLB2, ULT1, AT5G47300, AT4G38490, AT1G55830, AT3G14170, AT2G47010, AT2G46160, AT5G62820, DTA2, AT5G07970, AT5G38000, AT5G02000, SUR1,
AT5G54365, AT4G21520, ABCI21, ARA4, AT5G54920, MYB22, AT5G63120, AT1G04985, AT5G22070, ATTRX4, AUG6, AT5G19580, APK2A, AT4G32900, AT5G45480, AT3G29720, IBM1, AT3G24190, AT3G59330, AT2G37610, AT3G56870, UGT71B1, AT5G54350, ABCC5, AT1G32172,
SCRL12, AT4G17612, AT5G02025, AT1G03440, AT2G21480, AT2G12461, AT2G02870, AT3G16300, CSP3, AT1G20490, AT1G62420, AT1G74730, SHH2, AT4G32510, AT2G33855, BIP2, AT5G66490, ABR1, FH6, CYP89A5, GGH3, AT1G73885, RLK902, AT4G26630, AT4G19750,
AT5G07940, MIR156h, AT3G15860, AT1G61475, AT3G44180, ZIF1, FIP1, ACX3, AT4G13992, AT5G26620, AT5G64830, XTH18, TBP2, AT2G16676, AT5G14520, AT5G55100, AT4G24290, AT5G03100, AT5G46915, NAGK, AT4G19420, AT1G15530, EIF3K, THAS1, AT5G04810,
UKL3, BLH8, AT1G07040, AT1G45150, AT4G31340, AT1G55210, AT3G60286, AT1G69170, AT5G53930, AT4G16670, AT2G44370, AT5G40290, AlaAT1, AT3G45560, PATL1, AT4G15430, AT3G53380, COPT2, AT3G59765, GRP14, LEA4-5, TAF11b, MLO11, AT2G10260, NF-YA1,
ATPXG2, AT3G51470, AT4G12700, AZG1, AT1G26790, AT3G61035, AT2G21340, DMR6, CLH1, SAD2, AT4G36860, HA7, AT2G04830, AT5G38850, AT1G56130, AT2G05755, AT5G52750, AGL77, LECRKA4.3, AT3G50910, MEE18, BBX10, AT3G60790, AT3G07760, UGT73B4,
AT1G79160, AT5G04347, AT3G42148, SRPK4, PYE, AT4G19095, HCF152, AT2G28060, PEPC1, AT1G71520, LCR59, AT5G46270, AT5G05060, DET3, ASB1, AT5G40630, AT1G77040, AT1G02670, AT3G56340, AT1G12450, AT3G12545, TPS3, AT2G17540, AT5G06630, MGT7,
NET1C, PGM, AT2G39670, AL2, XERO1, AT5G53490, HLL, GH3.4, ATL5, RABA2c, CID6, ATRAD17, AT3G24517, AT1G08940, AT4G01280, AT3G47170, AT2G01020, AT5G24040, CSLE1, URE, AT5G49990, AT2G17760, AT3G22700, AT5G13500, AT5G54530,
AT1G50450, AT5G64180, PEX12, AT5G15510, AT1G18773, SWEET11, AT3G01705, CNGC3, RVE1, AT1G67360, AT2G38900, LCR75, AT2G36370, AT1G20500, AT5G10980, BIK1, PRK, LAC13, AT5G66650, AT5G63080, AT4G16355, AT1G31790, APO4, AT4G33150, AT1G13160,
AT2G04410, AT3G29033, NUDT2, AT1G80540, IMD2, AT5G54320, TGG1, GAMMA-H2AX, PSI-P, DREB2A, AT5G65100, AT5G46595, AT3G45310, AT3G09870, AT2G28625, RCI3, ATARCA, AT1G64255, SIK1, AT5G08230, AT1G04555, AT1G22160, RABA4C, AT2G04395, AT1G45207,
AT4G25180, AT2G37960, AT1G65140, AT2G41920, AT1G08410, AT2G27389, AT5G02860, AT1G57590, AT5G37240, AT5G07870, CYP702A3, AT2G36300, ROPGEF7, AT1G72820, HO4, SMB, AT5G02580, AT2G28480, AT5G53240, EXLA2, AT1G54220, AT5G32440, AT3G15251, AT1G20680, AT1G02210,
AT4G24710, AT5G19570, AT1G70740, AT1G76020, AT3G42180, AT2G25920, BPC3, U60.1F, BAP2, AT4G20700, AT4G37480, AT4G21926, DVL21, AT1G44000, AT3G26235, EXL4, AT4G33625, SOX, AT5G20310, AT1G77170, HGL1, AK-HSDH I, ABO5, ABCC1, AT2G32600,
AT5G28465, RNS3, AT1G36675, AT4G22960, XRCC2, ISA1, AT1G11060, ZFP1, AT5G23405, AT5G42060, EMB2754, AT3G10750, AT2G20270, GH9B16, EME1B, AT2G02630, PDIL1-6, BRM, JAC1, AT4G24140, AT5G45690, AT1G27990, AT3G51940, TAO1, MIR172a,
AT4G38040, AT5G19940, AT1G65220, ELP, AT1G08670, AMY3, GDPD5, ENO1, AT5G55110, AT5G51150, MGH3, AT3G06320, AT4G32750, TIN1, AT3G17080, KRP2, DAA1, AT3G45990, HIPP25, AT1G60070, AT3G21600, AT3G51540, SCL8, GILP, AT3G15280,
LBD20, MNS2, AT4G29570, AT1G17860, AT1G04700, SIB1, AT5G02502, AT3G56140, AT5G66330, AT1G61400, TBL22, EXO70H4, AT5G49555, AT5G05370, AT3G11165, AT4G26450, CRT1a, AT3G19230, HSFA1D, AT3G04732, PABN1, MEE15, AT5G61820, AT2G44310, AT2G18370,
QWRF2, UNE12, AT2G05752, AT4G36820, AT1G15810, AT2G35736, AT1G19110, SLK2, AT5G26160, MYB106, AT5G19151, AT5G11640, AT1G29640, AT3G59580, SPDS1, AGD2, AT4G36840, smB, AT1G30020, TPPG, APM1, AT4G09630, SIZ1, AT4G36635, TRM25,
MYB48, AT5G62580, FLA15, BGLU4, SQE6, AT5G17100, AT4G38280, MYB61, AT3G18350, SIB2, AT5G48240, AT2G27420, AT2G35840, ACS11, SK16, ZIFL1, AT3G63230, RTFL17, AT5G17740, AT5G05985, AT2G32905, KCO3, RAS1, IGMT5, AT5G46295,
AT2G47630, EGY2, UVH3, TGG3, AT1G75280, CYCD7;1, AT5G46130, AT1G77020, AT5G23350, PDV2, GRP2, AGT2, DGK3, AT5G47740, HCT, AT1G32660, AT1G19200, AT1G13230, AT2G33160, AT5G16740, AT2G16250, AT2G20870, AT1G32160, AT2G17043, APR3,
AT3G07940, SESA3, AT5G59990, CAD1, AT4G29390, CRY3, UGD2, SIP1, AT3G51200, AT2G39430, OFP7, RHL2, AT2G40910, EIF4A1, SULTR3;4, AT4G12290, AT2G42970, AT3G22440, AT2G32235, NF-YB5, AT2G39860, AT1G69150, AT4G08395, AT3G52670, LHCB6,
CNX7, UMAMIT2, PRP2, AT3G02400, AT1G80580, AT3G52730, PLAT2, AT1G57830, AT4G31330, BPC1, AT3G32180, ENODL7, ATRER1A, LDOX, HSP21, AT2G41945, MPK4, AT1G76870, AT4G23880, AT1G75880, AT1G13470, AT4G17720, SDD1, APG8A, AT1G69460,
AT1G12064, AT4G12830, RHL41, GPP1, AT3G57570, AT1G02350, ATE1, ARI11, UGT88A1, AT5G12850, BBX27, AT1G07280, AT5G46020, FPS1, ALIS5, AT5G15520, AT5G54870, AT3G49140, AT3G07510, VHP2;2, AT3G06070, DPA4, GH9A1, AT3G58600, AT2G34950,
AT2G36670, AT1G61970, AT4G33770, AT3G14710, AT2G02410, AT2G25430, PAL3, P40, AT3G13940, AT4G00895, ETFQO, AT5G38460, SLD1, XTH6, AT5G38200, AT5G20610, AT5G18065, SS2, AT1G80230, AT4G28890, AT3G52860, TRP1, COPT3, AT4G32480, AGC1.5,
PFI, ZPR3, AT3G09950, AT5G38195, AT1G65270, GLX2-5, AT1G74360, TOC1, APK2B, WRKY47, AT1G32710, AACT1, AT5G01570, EMB2453, AT3G01920, AT4G22233, AT3G29075, SERPIN1, DUF6, TBL42, AT3G15180, LSU4, ABCG41, ENODL8, POM1,
GA2, AT5G18740, AT2G46190, RMA1, AT5G49525, SQS1, AT5G51440, GLR3.6, AT3G27884, AT5G66480, AT4G38480, BPM1, AT5G66120, AT5G57650, AT4G39300, AIL7, AT2G46535, AT1G75000, ERD14, BGAL14, TRFL6, AT5G24460, AT4G23590, SESA5, AT5G17795,
AT5G50115, AIL5, AT4G34600, AT5G06220, AT5G64970, AT5G15220, PERK9, AT2G29840, AT5G17073, AT3G13227, AT4G15010, AT3G58320, SNX2b, BGLU44, NPL41, AT1G09310, AT1G59570, AT1G28720, AT5G58090, AT1G23970, AT5G62770, TGA7, HSP17.6A, GCH, AT3G14380,
AT1G79710, OPR1, AT5G40847, ANTR2, AT3G61260, AT1G52347, PUM8, AT1G42710, AT2G43800, AT4G36850, CIPK16, PPD6, FKBP15-1, AT5G52140, AT2G34620, AT2G37140, AT4G31320, AT3G44400, AT4G08250, AT3G57785, AT5G57567, AT1G14330, AT4G23530, BEH3, AT1G71070,
AT1G48180, TBL6, AT3G22560, AT3G01850, GAT1_2.1, CYP71B12, RLP12, AT3G08600, AT5G05300, AT4G20220, MIR420, AT3G28320, AT5G67130, AT5G53750, MGP, ZKT, AT4G19130, AT2G29430, RFL1, UNE11, AT1G05860, AT2G30720, SAG24, ANN5, AT5G53440,
AT5G37690, AT4G30993, AT2G46490, AT1G52600, MKK10, AT5G53380, IMPA-9, RAB1C, RDR1, AT5G26060, AT1G77932, PRA1.E, AtATG18a, AT1G07940, ROC4, AT2G29360, GPAT2, AT3G47250, AT4G17215, PCAP1, AT4G22592, AT3G45510, CYP86C4, AT3G29230, KUP5,
AT1G60095, AT4G30490, AT4G29905, AT3G02370, GH3.9, AT4G29560, AT1G26916, ERF-1, AT3G02100, AGT3, AT4G29200, AT5G45310, AT1G28250, AT2G45040, AT3G05860, AT4G24530, AT4G26880, CPD, AT4G15710, AT3G58290, CYP71A13, RMA2, AT1G69480, AT2G39000, AT5G05657,
FBS1, SWEET9, AT2G12462, AT1G32225, FAD7, AT2G15960, MIR405a, GRXS13, AT5G51380, AT1G71910, PEX1, AT3G13760, AT1G77280, AT5G04020, SNM1, AT5G05220, AT1G21400, SYP23, AT1G03140, LIG6, PAO2, RHA1B, AT4G00610, EXLA1, AT1G77640,
AGD5, AT3G58830, BIP3, AT4G35170, JAZ3, Y14, WOX4, PIN4, AT2G26882, AT1G33820, CPK9, AT2G20250, AT4G38410, AT3G56570, UBA1, HAT2, AT1G19960, MS5, LBD18, AT2G38570, GLR1.3, LGO, PDE340, AT1G66190, AT3G22723,
AT3G54970, AT1G77910, ACR11, GCN2, SAG101, AT3G16120, ERF10, AT4G28025, AT2G19150, SDR3, AT2G31290, AT4G11320, AT5G28820, AT5G45840, AT3G21990, AT1G20135, AT5G38790, AT1G19880, NAC105, AT3G20820, YLS7, RLP16, ERF15, AT2G38970, AT5G02440,
TRFL4, AT2G33710, AT1G16870, FEY, AT5G45630, AT3G51530, TI1, EXT3, AT1G04650, BCE2, AT4G32295, SHV3, AT3G01190, AT3G47020, AT3G02120, AT5G66270, DOGT1, NTF2A, AT5G02435, AT1G10150, AT4G35655, AT2G40430, AT5G22460, AT1G72800, AT3G27831,
ABCA7, AT5G07170, AT2G43860, PRE1, AtCaN2, AT1G30580, AT3G06220, AT2G30100, AT1G11960, AT3G54500, AT4G16180, KINESIN-12B, AT3G60770, CLE42, AT1G11230, AT5G25570, AT3G32905, AT5G45745, AT4G04315, AT3G22030, AT1G20100, AT3G15520, AT2G37660, SWI2, AT4G32330,
AT2G47640, AT1G44780, AT1G75335, AT1G51355, MRPL11, AT1G03670, EXPA2, RCA, AT2G04860, CALS1, AT4G00085, WAVE2, AT5G44568, AT4G11210, AT4G24910, ATP3, Cand6, SHOT1, AT2G22900, TBL45, GI, MBD4, AT2G01630, Toc90, TAS1A,
AT4G18950, LCR66, AT1G31390, OBP3, GEA6, AT1G76520, AT1G70950, RUS5, AT5G67640, AT4G16450, MIOX1, AT1G31720, ACA2, EMB3136, AT5G24210, AT5G58150, AT3G07600, AT1G17310, AT1G53550, AT1G48750, AT4G36790, CLT2, AT1G02990, AT2G45135, BGLU40,
AT1G18770, IKU1, IAA20, UBP24, AT2G26511, AT3G61750, AT5G52180, UGT87A2, AT3G51250, AT4G07670, AT3G44430, NEF1, ADK, AT5G06360, AT4G01455, PMEPCRF, AT1G32430, CBL8, AT2G28990, AT5G37760, AT4G12370, AT5G28237, SYP111, AGO6, RS40,
bHLH115, p24beta2, AT1G69485, AT3G17940, AT1G03982, RKP, NIMIN-3, AT2G06500, CRR2, AT3G02335, CYP705A25, AT1G22600, SIG4, AT2G37195, AT4G14100, AT3G58020, DAR2, AT1G47820, AT3G10510, LCV2, AT1G79170, OTLD1, WIT2, AT2G01554, AT1G50603,
AT3G10210, AT4G37820, AT3G23840, DES-1-LIKE, AT1G13640, AT4G00695, AT1G12440, AT5G28730, AT5G42440, AT2G21700, AT4G19090, AT4G09890, AT5G09443, AT5G27715, PSBX, AT1G07830, AT5G41060, AT1G21800, AT2G35208, SAMTL, AT1G72700, AT1G78410, AT1G20970, AT3G62860, WRKY42,
AT5G67020, MGDC, AT1G44830, CML37, COL2, RTFL4, AT1G05740, CP1, AT2G36140, AT1G01660, AT3G51220, AT4G31695, CPSRP54, PPC1, AT1G66450, AT5G04440, AT4G12190, AT3G08780, AT3G51890, AT5G27760, PP2-A13, AT3G59150, AT2G43120, AT2G19680, AT3G56770,
NUDT10, AT3G06460, ORP3B, MRL7-L, AT5G64400, AT3G06480, SULTR3;1, AT5G19890, AT3G51710, ZIP9, TTA2, AT1G52343, SARA1A, AT1G17330, AT1G62850, AT5G16375, AT1G61240, AT5G48690, AT5G46870, AT2G29780, AT4G21260, AT5G10650, AT2G18193, AT3G05155, AT5G50460,
AT2G40700, AT4G16447, PPa2, AT2G39690, AT1G06610, AT2G32150, AT5G10590, AT5G09370, AT5G67410, CPISCA, EMS1, AT1G75740, AT3G16010, HSA32, GA3OX2, AT2G15860, AT5G18190, AOX2, AT4G34630, AT1G07070, AT2G01740, DMC1, AT4G16060, AT2G03300, AT3G17270,
AT2G28490, AT2G34480, OPT3, CPN60A, AT5G56120, AT2G41750, SEP1, AT2G43550, GSTU9, VTC2, AT1G76360, JP630, ENDO5, AT5G54165, AT3G19460, AT4G08097, AT5G48510, AT4G35980, AT1G69350, AT3G03280, AT5G10290, ANT1, GBF3, AT1G09290, AT5G43020,
FLS5, AT5G24480, AT1G76530, AT1G61200, ARP5, AT1G15800, AT2G25737, AT5G46874, AT3G53040, AT2G20420, ABO6, AT1G55820, PAP8, AT2G47610, LHB1B1, KCO2, FRL1, AT3G53330, NAS2, AT4G29020, AT4G10080, AT3G54000, MYB43, AT1G33330, AT5G35910,
AT5G26070, AT2G42150, AT4G35080, AT3G13670, AT2G01275, AT2G25260, AT1G14518, AT5G03400, LBD37, AT2G18240, AT1G20270, AT2G43160, AT2G27330, AT4G31290, AT1G34420, AT5G04060, RPL3B, AT1G23040, MSS1, AT3G29633, AT3G02330, POP2, AT1G60080, AT3G05935, AT4G21920,
AT3G59020, AT1G77570, LPAT2, CRR42, ALKBH2, HA5, IQD26, ICK1, OFP18, AT5G07040, AT4G32760, CBF4, AT2G41710, AT2G37290, ATK3, AER, CYP91A2, AT3G12130, AT4G24630, NUDT22, LHCB2.2, IQD22, ACS9, GSTU19, BAM2,
AT5G44530, AT4G09530, AIG2L, ABIL1, AT4G08760, AT3G16560, AT2G44020, AT5G03010, AT3G13525, AT2G29065, AT1G68140, IQD5, AT1G73710, ATERDJ2B, ASD1, AT2G28730, CDC27a, AT4G16630, AT2G23200, AT3G02832, AT3G01324, ACX2, AT1G33430, HBP5, AT1G60200,
AT1G71210, AT1G65541, AT4G00905, AT1G01230, AT5G22140, DMP7, AT1G53410, BGAL7, SYP81, AT2G01010, AT3G24760, AT3G55600, AT5G08270, EIF4A-2, AT5G17847, AT2G23790, AT2G24696, AT5G45200, ASG3, AT1G69890, CPI1, AT2G32275, AT1G09200, AT1G15470, PDIL1-1,
AT5G02530, RECA2, RALFL17, SP1L4, AT5G67220, AT3G59940, AT1G53620, AILP1, AT2G35450, TDF1, AT1G67400, FRO3, AT3G08790, AT2G34970, AT5G16140, AT1G17400, AT1G21610, AT5G64552, FBA4, 4CL1, AT3G03790, PUP11, AT5G36160, MAF3, AT3G22670,
AT4G39050, AT4G39838, AT3G20898, AT3G58260, AT4G16550, KAI2, AT3G60972, AT2G47710, NRPD2A, HRD, AT3G03080, AT5G35695, AT2G41970, AT1G34050, AT4G22820, AT3G07730, AT4G30180, AT2G32240, AT1G23830, NAC062, CPK15, AT2G29590, AT1G80550, AT4G21570, AT2G35310,
AT5G52547, ARP8, AT4G23620, TRFL5, AT4G02940, AT1G22830, AT5G05435, SNRK2.3, DER1, VPS24.1, AT1G27550, VGDH2, AT5G60710, AAE14, BAM4, AT5G13181, AT5G05250, AT4G21705, AT4G19160, AT5G54980, AT2G29800, AT5G27460, AT3G53870, AT3G61755, ABCC11,
AT5G44440, CDF3, AT4G27900, AT4G38310, PRP40A, GSTL1, PAP29, ECA4, AT1G44160, AT3G18860, PEPKR1, MIR836, HPR, TT16, AT1G11270, AT3G16990, AT5G49280, AT1G56040, AT1G30630, COP1, CYP706A6, AT1G53010, SSP5, LSU3, AT2G16595,
AT3G21755, AUF1, AT4G29890, AT3G51265, AT4G07965, AT3G52800, AMS, AT5G06670, AT1G73560, ANK1, AT4G14720, AT1G27240, AT5G45113, AT5G38910, AT3G50860, LTI78, AT1G25550, AT1G78450, AT5G65470, PAP24, AT1G71250, AT1G76480, HDG7, HEMA2, CCB3,
CMPG2, CLE27, AT2G22530, PnsL1, AT2G17160, AT2G02610, AT5G06980, AT5G23640, AT5G64250, UBP26, NHX3, AT3G63450, AT5G08565, TRM11, MRL7, AT4G28310, AT5G17750, AT2G25460, AT3G45830, AT4G25550, BUB3.1, AT5G39770, CYP71A26, AT4G33540, SEC22,
AT5G51980, AT3G10020, AT2G29850, AT2G01600, CER1, GRP18, AT3G25840, AT1G72120, AT4G11190, HB-7, AT4G24160, AT3G10580, AT1G77810, AT3G62780, AT5G09445, RPS2, AT4G26095, EYE, AT2G20360, AT4G23050, AT5G42320, AT1G15840, AT3G56390, PHS1, AT4G20080,
NPC2, AT2G38010, PnsB1, AT3G05425, AT1G55230, AT5G51280, PSBQ-2, AT4G37510, AT3G61930, AT3G23270, AT1G66210, GBF2, RNS2, FZL, AT2G14460, AT2G29320, AT2G34740, AT2G18670, RAD9, VND1, scpl28, AT4G27590, AT4G08876, AT1G30870, EXT10,
AN, RTNLB13, AT1G65032, PIRL6, AT1G01890, AT1G61730, FRS3, NQR, AT3G04310, ABC4, AT3G01570, AT3G24820, PUR5, AT2G33180, CBL1, AT3G18120, AT5G37430, TPS5, PHT1;5, AT4G02800, AT1G65250, AT4G28703, PRR9, AT4G14490, DWA3,
TPR1, AT2G39280, AT2G46360, AT5G13470, AT3G26670, BIP1, AT1G22767, AT4G28815, AT1G31150, CPR5, AT3G03420, PRHA, GAMT1, PRA1.A2, AT3G21215, AT4G20210, AT3G56750, AT4G02055, KCS18, OPR2, AT2G42750, BAK1, AT1G63880, AT4G26960, AT2G37470,
TAC1, AT1G60640, AT5G42895, AT3G20760, AT2G25570, DRP3A, WAKL2, SVR3, AT4G26710, AT1G09820, SPPL2, AT4G01870, AT2G20620, AT5G04730, AT1G74140, AT2G34240, AT2G13760, AT2G30060, BZIP49, AT3G52070, FRA3, AT2G15780, SRF3, AT1G71180, PID,
MYB6, PMSR4, ULP1D, AT5G64500, TKPR2, AT4G18940, CDF2, RGL2, AT3G58140, PUB9, ZAT11, HOL3, AT1G04910, CYP89A6, AT3G57540, AT3G45220, PDR2, AT5G01760, AT3G24516, MIR157d, APG10, AT1G21350, AT1G11510, AT1G27921, AT2G13272,
AT3G61117, AT5G65820, AT4G03565, AT2G36600, AT3G18930, MIR858a, SUVH1, STR18, Lhca5, AT2G19410, AT2G40420, AT1G70750, MAX2, AT1G19320, MYB12, AT1G06980, RFI2, CYP93D1, AT1G04720, CIPK1, AT5G22560, AT3G43430, MIR158a, TBL36, AT3G11500,
BIOF, KICP-02, MAN7, MAP1B, XCT, FLA18, AT3G07260, AT1G33102, AT1G65352, AT2G32795, AT4G38810, MIR172b, AT4G31930, UBC35, FAD6, AT3G14880, AT2G03740, MAPKKK18, AT3G28430, PRN, AT2G44030, HINT 2, AT2G04740, CLE25, HB33,
AT1G29357, AT1G76010, HAE, MIR163, LPPgamma, AT4G24440, AT5G14860, HEME2, CDT1B, AT3G51140, ERD2, AT1G68875, AT1G25570, AT5G54860, AT2G21960, STM, AT5G61510, PRL, AT4G29640, RTFL8, AT1G16180, AT3G22410, SFP1, CESA1, EDA31,
AT2G37150, AT3G15920, AT1G11300, MIR396b, AT5G35290, UGT85A1, AT5G63480, AT5G04610, AT4G14695, AT3G12587, AT5G19930, AT1G44960, AT4G20250, RLP20, NDA1, AT4G32380, RFNR2, AT3G60690, AT3G58640, AT3G53320, AT1G24580, AT5G50370, PLA-I{beta]2, ABCB3, AT1G55590,
NIP2, S6K2, AT2G21860, AT3G16280, FBS2, AT5G55570, AT2G43610, AT3G18560, AT4G18820, ADPG1, ACA8, AT3G16020, AT3G13930, AT3G26935, NET3B, SGR9, AT3G11580, WNK4, AT3G02430, AT5G04270, AT5G10580, sks10, AT5G56190, AT2G35637, SQD1,
NUDX25, AT3G16117, ATHXK4, AT5G01320, AT2G21920, AT3G08670, AT3G50650, AT1G46554, SESA1, CRK26, AT5G14580, MLP165, AT4G03200, AT5G14390, GSTU25, IMPA-6, AT3G57630, AT4G25280, NdhO, AT5G44760, AT5G59305, SDC, MIR397a, bZIP52, CCP1,
AT5G65130, AT4G18501, AT1G47330, AMT1;3, AT1G37000, APK1A, GATA27, AT1G22200, CAT1, MAML-4, AT1G23052, ZIP12, AT2G38430, AT3G13310, PRR7, PROT2, AT2G21810, IPP1, RLP1, AT1G04425, AT1G68580, EBS1, AT4G33100, AT4G05470, AT4G16050,
CRK36, PRR3, AT5G50140, YCF37, AT1G07210, AT4G09110, AT1G22110, AT5G61050, UTR3, AT2G01422, SWEETIE, IDL4, ATLP-1, AT3G60290, UBQ13, AT3G17950, AT5G46390, AT2G40004, AT2G15950, AT1G73810, AT5G25420, SPY, NIMIN-2, AT2G35820, SUVH3,
DOF4.7, EMB1006, CYP705A5, SRF2, LEA, AT1G11970, AT2G24545, AT2G31690, CLPP5, ORP1C, AT4G11985, UGT71C2, HUB2, MEF20, AT3G60150, AT5G50136, AT4G01390, AT3G09010, OCT5, AT2G32320, AT5G47590, TOC132, AT5G15660, ALF4, TOZ,
AT3G46630, AT2G22080, AT2G16955, AT1G53025, HAI2, FOP1, UPL7, CESA10, AT1G03743, AT4G21240, AT2G18876, MKK8, SCL5, AT3G55020, LPAT5, AT1G59885, HAC2, AT1G27150, AT1G74860, AT5G35735, AT4G01040, HMGB3, AT1G18130, AT4G20920, ASIL2,
AT2G05430, CHLI1, AT4G32700, TIM10, WOX12, AT5G17730, AT1G26795, VTC5, AGL30, AT2G25520, UTR1, SAR1B, MLO8, AT1G66850, AT4G31805, AT1G22950, AT5G64816, AT5G49560, NOP56, AT3G09020, UGT74E2, RGL1, A/N-InvA, AT3G43250, AT1G21680,
AT1G48405, AT3G46280, CYCD4;1, AT5G54200

Regulon: TGA6 binding targets
Family: bZIP
Product: TGACG motif-binding factor 6
GEO sample: GSM1925786
